Mycosis Fungoides
Homo sapiens, miEAA, MNDR precursor

microRNAs (12):
- hsa-mir-1184-1
- hsa-mir-124-2
- hsa-mir-124-3
- hsa-mir-151a
- hsa-mir-1972-1
- hsa-mir-203a
- hsa-mir-371a
- hsa-mir-451a
- hsa-mir-486-1
- hsa-mir-509-1
- hsa-mir-663a
- hsa-mir-664a
